congenital disorder of glycosylation type IIh
Mus musculus, Alliance of Genome Resources disease annotations

A congenital disorder of glycosylation type II that has material basis in a mutation of the COG8 gene on chromosome 16q22.1.

Identifier: DOID:0070260
Synonyms: carbohydrate deficient glycoprotein syndrome type IIh; CDG2H; CDG IIh; CDGIIH; CDG IIIH; COG8-CDG
Parent terms: is a congenital disorder of glycosylation type II; is a autosomal recessive disease
Evidence codes: IEA electronic annotation

Associated genes (1):
- Cog8 (component of oligomeric golgi complex 8): implicated via orthology, IEA based on COG8 (Hsa)
